Organism: Homo sapiens
Source: miEAA, miRPathDB GO Biological process mature

microRNAs (1):
hsa-miR-335-5p

microRNA set: detection of chemical stimulus involved in sensory perception of smell
